# utilization of carbon source: absent

Organism: Candida albicans SC5314
Source: Candida Genome Database phenotype annotations

The ability to utilize the specified compound as a carbon source.

Genes whose perturbation gives this phenotype (4):
- CIT1 (citrate (Si)-synthase): null, homozygous diploid, classical genetics, cannot utilize GlcNAc as a carbon source PMID:42543034
- MCU1 (Mcu1p): null, homozygous diploid, classical genetics, cannot utilize GlcNAc as a carbon source PMID:42543034
- KGD1 (alpha-ketoglutarate dehydrogenase): null, homozygous diploid, classical genetics, cannot utilize GlcNAc as a carbon source PMID:42543034
- MIR1 (Mir1p): null, homozygous diploid, classical genetics, no growth on glycerol or ethanol as carbon source, cannot metabolize nonfermentable carbons PMID:40083413

Further genes annotated to more specific terms (25):
- ARD (Ardp)
- ATC1 (alpha,alpha-trehalase)
- CAALFM_C502920WA (uncharacterized protein)
- CAALFM_C704310CA (uncharacterized protein)
- CAALFM_CR04870CA (uncharacterized protein)
- CAALFM_CR04880WA (threonine aldolase)
- CAT2 (carnitine O-acetyltransferase)
- CTF1 (Ctf1p)
- CYC3 (holocytochrome c synthase)
- DAC1 (Dac1p)
- ENO1 (phosphopyruvate hydratase)
- ERG11 (sterol 14-demethylase)
- FOX2 (bifunctional hydroxyacyl-CoA dehydrogenase/enoyl-CoA hydratase)
- GAL1 (galactokinase)
- GAL10 (bifunctional UDP-glucose 4-epimerase/aldose 1-epimerase)
- GAL7 (UDP-glucose:hexose-1-phosphate uridylyltransferase)
- GDH2 (glutamate dehydrogenase (NAD(+)))
- GPM1 (phosphoglycerate mutase)
- HEX1 (Hex1p)
- ICL1 (isocitrate lyase 1)
- KRE9 (Kre9p)
- NAG1 (Nag1p)
- PEX5 (Pex5p)
- SOU1 (Sou1p)
- SUC1 (transcription factor)

Child terms with annotated genes: utilization of carbon source: absent (galactose) (3); utilization of carbon source: absent (acetate) (2); utilization of carbon source: absent (citrate(1-)) (1); utilization of carbon source: absent (lactate) (1); utilization of carbon source: absent (glycerol) (2); utilization of carbon source: absent (ethanol) (8); utilization of carbon source: absent (citric acid) (1); utilization of carbon source: absent (oleic acid) (7); utilization of carbon source: absent (acetic acid) (6); utilization of carbon source: absent (trehalose) (1); utilization of carbon source: absent (glucose) (1); utilization of carbon source: absent (sodium citrate) (1); utilization of carbon source: absent (N-acetylglucosamine) (1); utilization of carbon source: absent (sodium pyruvate) (1); utilization of carbon source: absent (arginine) (2); utilization of carbon source: absent (polysorbate 20) (1); utilization of carbon source: absent (linoleic acid) (2); utilization of carbon source: absent (extra-virgin olive oil) (2); utilization of carbon source: absent (D-glucose) (2); utilization of carbon source: absent (proline) (1); utilization of carbon source: absent (palmitic acid) (1); utilization of carbon source: absent (myristic acid) (1); utilization of carbon source: absent (fatty acid) (1); utilization of carbon source: absent (L-sorbose) (1); utilization of carbon source: absent (succinic acid) (1); utilization of carbon source: absent (lactic acid) (1); utilization of carbon source: absent (N,N'-diacetylchitobiose) (1); utilization of carbon source: absent (D-arabinitol) (1); utilization of carbon source: absent (D-arabinose) (1); utilization of carbon source: absent (GlcNAc) (2); utilization of carbon source: absent (sucrose) (1)
